recombinational repair
Escherichia coli K-12, Gene Ontology annotations

A DNA repair process that involves the exchange, reciprocal or nonreciprocal, of genetic material between the broken DNA molecule and a homologous DNA region.

Identifier: GO:0000725
Parent terms: is a DNA repair; is a DNA recombination
Child terms with annotated genes: double-strand break repair via homologous recombination (4); recombinational interstrand cross-link repair (1)
Aspect: biological process
Evidence codes: EXP inferred from experiment; IBA biological aspect of ancestor; IDA direct assay; IEA electronic annotation; IGI genetic interaction; IMP mutant phenotype; NAS non-traceable author statement; TAS traceable author statement

Genes annotated directly (14):
- recC (exodeoxyribonuclease V subunit RecC): involved in, IDA PMID:16126227
- recA (DNA recombination/repair protein RecA): involved in, TAS PMID:10585965; IBA
- ruvB (Holliday junction branch migration complex subunit RuvB): acts upstream of or within, IMP PMID:6374379 | involved in, IDA PMID:7885479; NAS PMID:9637927; IBA
- recD (exodeoxyribonuclease V subunit RecD): involved in, IDA PMID:16126227
- recB (exodeoxyribonuclease V subunit RecB): involved in, IDA PMID:16126227; IBA
- recN (DNA repair protein RecN): acts upstream of or within, IDA PMID:6343801
- uspB (universal stress protein B): acts upstream of or within, IGI with ruvC PMID:20817623
- recR (recombination mediator protein RecR): involved in, IDA PMID:12769856; EXP PMID:2664459; IBA
- ruvA (Holliday junction branch migration complex subunit RuvA): acts upstream of or within, IMP PMID:6374379 | involved in, IDA PMID:7885479; NAS PMID:9637927
- radA (DNA recombination protein): acts upstream of or within, EXP PMID:12446634; IDA PMID:26845522 | involved in, IBA; IEA
- ssb (ssDNA-binding protein): involved in, TAS PMID:2087220
- ruvC (crossover junction endodeoxyribonuclease RuvC): acts upstream of or within, IMP PMID:6374379 | involved in, NAS PMID:9637927
- recO (recombination mediator protein RecO): involved in, IDA PMID:12769856; EXP PMID:2993230
- recF (recombination mediator protein RecF): involved in, IDA PMID:12769856; EXP PMID:4587405; IBA

Genes annotated directly: involved in, IBA (4):
helD rep uvrD ybjD

Complexes and other annotated entities (3):
- Exodeoxyribonuclease V complex: involved in, IDA PMID:16126227
- RuvABC Holliday junction resolvase complex: involved in, NAS PMID:9637927
- RuvAB Holliday junction DNA helicase complex: involved in, IDA PMID:7885479
